# X-linked intellectual disability-hypotonic facies syndrome-1

Organism: Drosophila melanogaster
Source: Alliance of Genome Resources disease annotations
Evidence codes: IEA electronic annotation

A syndromic X-linked intellectual disability that is characterized primarily by severely impaired intellectual development, dysmorphic facies, and a highly skewed X-inactivation pattern in carrier women and that has material basis in mutation in the ATRX gene on chromosome Xq13. This now comprises several syndromes previously reported separately, including Carpenter-Waziri syndrome, Holmes-Gang syndrome, and Smith-Fineman-Myers syndrome.

Associated genes (1):
- XNP (XNP): implicated via orthology, IEA based on ATRX (Hsa)

Identifier: DOID:0080982
Synonyms: Carpenter-Waziri syndrome; Chudley-Lowry-Hoar syndrome; Chudley-Lowry syndrome; Chudley mental retardation syndrome; Chudley syndrome 1; Holmes-Gang syndrome
Parent terms: is a syndromic X-linked intellectual disability; is a hypogonadism; is a Growth Disorders; is a Deafness
